OAC2
Homo sapiens, Probes & Drugs

Targets (6):
- RAB9A (RAB9A, member RAS oncogene family): biochemical pActivity 5.85
- MAPT (microtubule associated protein tau): biochemical pActivity 4.55
- AMPC: biochemical pActivity 5.55
- RORC (RAR related orphan receptor C): biochemical pActivity 4.62
- PHKA2 (phosphorylase kinase regulatory subunit alpha 2): biochemical pActivity 4.8
- NPC1 (NPC intracellular cholesterol transporter 1): biochemical pActivity 6.25
